inositol-1,3,4,5-tetrakisphosphate 5-phosphatase activity
Candida albicans SC5314, Gene Ontology annotations

Catalysis of the reaction: 1D-myo-inositol 1,3,4,5-tetrakisphosphate + H2O = 1D-myo-inositol 1,3,4-trisphosphate + phosphate.

Identifier: GO:0052659
Synonyms: D-myo-inositol (1,3,4,5)-polyphosphate 5-phosphatase activity; Ins(1,3,4,5)P(4) 5-phosphatase activity; Ins(1,3,4,5)P4 5-phosphatase activity
Parent terms: is a inositol-polyphosphate 5-phosphatase activity; is a inositol tetrakisphosphate phosphatase activity
Aspect: molecular function
Evidence codes: IEA electronic annotation

Genes annotated directly (1):
- INP52: enables, IEA
